resistance to chemicals: decreased (Triton X-100)
Saccharomyces cerevisiae S288C, Saccharomyces Genome Database phenotype annotations

Parent terms: is a resistance to chemicals: decreased

Genes whose perturbation gives this phenotype (1):
- PDR5 (ATP-binding cassette multidrug transporter PDR5): null, classical genetics PMID:17881724
